# blood platelet disease

Organism: Xenopus tropicalis
Source: Alliance of Genome Resources disease annotations
Evidence codes: IEA electronic annotation

A blood coagulation disease that is characterized by an abnormal increase or decrease in platelets or platelet dysfunction.

Associated genes (7):
- tpm4 (tropomyosin 4): implicated via orthology, IEA based on TPM4 (Hsa)
- tbxa2r (thromboxane A2 receptor): implicated via orthology, IEA based on TBXA2R (Hsa)
- cd36l (CD36 molecule (thrombospondin receptor)-like): implicated via orthology, IEA based on CD36 (Hsa)
- cd36 (CD36 molecule (CD36 blood group)): implicated via orthology, IEA based on CD36 (Hsa)
- xilr1 (Ig-like receptor 1): implicated via orthology, IEA based on GP6 (Hsa)
- fli1 (Fli-1 proto-oncogene, ETS transcription factor): implicated via orthology, IEA based on FLI1 (Hsa)
- itgb3 (integrin subunit beta 3): implicated via orthology, IEA based on ITGB3 (Hsa)

Further genes annotated to more specific terms (160):
abcc2, actb, actn1, adamts13, alb, ap3b1, ap3d1, arpc1b, bloc1s1, bloc1s2, bloc1s3, bloc1s4, bloc1s5, bloc1s6, brip1, c1galt1c1, c3, calr, ccl5, ccz1b, cd40, cd40lg, cd86, cfb, cfh,
cfhr5, cfi, cpb2, cxcr4, cycs, cyct, dbr1, dnmt3a, dock7, dpyd, dtnbp1, etv6, f2, f3, f7, f8, fas, fcgr1, fcrla, fcrlb, fez1, fez2, fga, fgg, fyb1,
gale, gata1, gfi1b, gne, gp1bb, gstm1, hps1, hps3, hps4, hps5, hps6, ifnl3, ifnl3.4, ikzf5, il10, il18, il1b, il6, itga2, itga2b, itpa, jak2, jam3, kxd1, LOC100491968,
LOC100492134, LOC100492966, LOC100493774, LOC100494132, LOC100494460, LOC100496716, LOC100497157, LOC100497496, LOC100497748, LOC100497762, LOC100497914, LOC100497957, LOC101734074, LOC101734099, LOC101734942, LOC105946938, LOC108646250, LOC116406858, LOC116406860, LOC116410485, LOC116410486, lyst, mastl, mbl2, mhc2-dab,
mpl, mthfr, myb, myh11, myh9, nbeal2, nos2, nos3, orai1, p2ry12, pecam1, pla2g7, plat, prkaca, proc, prtn3, ptpn22, rab27a, rab27b, rab38, rabggta, rap1b, rasgrp2, rbm8a, sall4,
serpine1, sh2b3, slc7a11, snapin, src, stim1, stt3b, svep1l, tgfb1, thbd, thpo, tnf, tuba1al, tuba1b, tuba1c, tuba1cl, tuba1cl.3, tuba1l, tuba4a, tuba5, tuba8, tubal3, tubb, tubb1, tubb2b,
tubb3, tubb4a, tubb4b, tubb6, vcam1, vps33a, vwf, was, XB5960289, zrsr2

Identifier: DOID:2218
Synonyms: blood platelet disorder; blood platelet disorders; platelet disorder; platelet-type bleeding disorder; thrombocytopathy
Parent terms: is a hemorrhagic disease
Child terms with annotated genes: Stormorken syndrome (2); MYH-9 related disease (3); platelet-type bleeding disorder 16 (2); platelet-type bleeding disorder 8 (1); gray platelet syndrome (2); platelet-type bleeding disorder 10 (3); platelet-type bleeding disorder 19 (1); platelet-type bleeding disorder 17 (1); platelet-type bleeding disorder 18 (1); platelet-type bleeding disorder 15 (1); platelet-type bleeding disorder 11 (1); immunodeficiency 71 (1); X-linked dyserythropoietic anemia (1); von Willebrand's disease (6); thrombocytopenia (121); Bernard-Soulier syndrome (4); Glanzmann thrombasthenia 1 (3); platelet storage pool deficiency (27); thrombocytosis (15)
